Organism: Caenorhabditis elegans
Source: WormEnrichr library GO Cellular Component 2018
Set type: genes annotated to a Gene Ontology cellular component

Genes (16):
taf-4 taf-13 taf-1 cfp-1 tbp-1 tlf-1 taf-2 taf-6.2 taf-7.1 taf-6.1 taf-11.2 taf-12 taf-7.2 taf-9 taf-11.3 taf-11.1

Gene list: transcription factor TFIID complex (GO:0005669)
